Organism: Saccharomyces cerevisiae S288C
Source: Gene Ontology annotations
Aspect: molecular function
Evidence codes: IBA biological aspect of ancestor; IEA electronic annotation; IMP mutant phenotype

Genes annotated directly (4):
- SKP1 (SCF ubiquitin ligase subunit SKP1): enables, IBA
- HRT1 (SCF ubiquitin ligase complex subunit HRT1): enables, IBA
- DCN1 (NEDD8 ligase DCN1): enables, IMP (has input CDC53) PMID:18206966; IBA
- APC11 (anaphase promoting complex subunit 11): enables, IEA; IBA

GO term: cullin family protein binding
Binding to a member of the cullin family, hydrophobic proteins that act as scaffolds for ubiquitin ligases (E3).
Identifier: GO:0097602
Parent terms: is a protein binding
